Organism: Homo sapiens
Source: Enrichr library Rummagene transcription factors
Set type: gene sets mined from supplementary tables of open-access papers
Resource: https://rummagene.com/

Genes (40):
ACE2, CASK, CHM, CYP2J2, DAPP1, DOLPP1, DUOXA1, FCSK, FGF11, GTF2B, HOXD1, HSPA4L, IL17D, INIP, IRF3, LYPLAL1, MAP1LC3B, MAP1LC3B2, MC1R, MCL1, MRPL20, MRPL34, NAGPA, NRP1, PARP9,
PES1, PMVK, REEP1, RNASEL, RSRP1, RTKN, S100A2, SPHK2, SPSB1, SRSF5, STXBP3, TBL2, WDR12, WDR19, WDR47

Gene set: PMC3853418-1756-8935-6-34-S3.pdf-18-CREB1 CREB1
Study: PMC3853418
